clathrin adaptor complex
Candidozyma auris, Gene Ontology annotations

A membrane coat adaptor complex that links clathrin to a membrane.

Identifier: GO:0030131
Parent terms: is a AP-type membrane coat adaptor complex; part of clathrin coat
Aspect: cellular component
Evidence codes: IEA electronic annotation

Genes annotated directly: part of, IEA (13):
- B9J08_000518
- B9J08_002191
- B9J08_003147
- B9J08_004196
- B9J08_005244
- CJI97_000520
- CJI97_000618
- CJI97_001591
- CJI97_002093
- CJI97_003219
- CJI97_004260
- CJI97_005326
- CJI97_005366
